NONMMUG014786
Mus musculus, miEAA, NPInter mature

microRNAs (5):
- mmu-miR-351-5p
- mmu-miR-499-5p
- mmu-miR-208a-3p
- mmu-miR-6367
- mmu-miR-6394
